Organism: Homo sapiens
Source: miEAA, miRTarBase mature

microRNAs (4):
hsa-let-7b-5p hsa-miR-24-3p hsa-miR-615-3p hsa-miR-935

microRNA set: DEDD
